# ATP:ADP antiporter activity

Organism: Arabidopsis thaliana
Source: Gene Ontology annotations
Aspect: molecular function
Evidence codes: IBA biological aspect of ancestor; IDA direct assay; IEA electronic annotation; ISS sequence or structural similarity

Catalysis of the reaction: ATP(out) + ADP(in) = ATP(in) + ADP(out).

Genes annotated directly (8):
- AAC1 (ADP/ATP carrier 1): enables, IDA PMID:12084057; IEA; ISS; IBA
- AAC2 (ADP/ATP carrier 2): enables, IDA PMID:12084057; IEA; ISS; IBA
- AAC3 (ADP/ATP carrier 3): enables, IDA PMID:12084057; IEA; ISS; IBA
- AT5G05310 (TLC ATP/ADP transporter): enables, IEA
- ATNTT2 (TLC ATP/ADP transporter): enables, IEA; IBA
- ER-ANT1 (endoplasmic reticulum-adenine nucleotide transporter 1): enables, IDA PMID:18296626; IEA; IBA
- NTT1 (nucleotide transporter 1): enables, IDA PMID:22438876; IEA; IBA
- PM-ANT (Mitochondrial substrate carrier family protein): enables, IEA; ISS; IBA

Identifier: GO:0005471
Synonyms: adenine nucleotide translocase; ADP/ATP carrier protein; ADP/ATP translocase; ATP/ADP exchange; ATP/ADP exchanger
Parent terms: is a ATP transmembrane transporter activity; is a ADP transmembrane transporter activity; is a antiporter activity
